transcription-factors
Homo sapiens, Harmonizome dataset Phosphosite Textmining Biological Term Annotations

Set type: biological term
Association: protein-biological term associations by occurrence of biological term in abstracts of publications describing phosphosite on protein
Measurement: association by text-mining

Genes (462):
RPA2, GHR, PTEN, PTK2B, TBC1D1, CHEK2, CDK9, ASCL1, FOS, NFE2, DEF6, HES6, NR5A1, DLX3, TEAD1, PRKD2, MCM3, STAT2, RUNX2, BCLAF1, CPEB1, NOTCH1, MTOR, PRKAA2, MAPK12,
PTK2, ELK3, POLR2A, IFNGR1, FOXA2, TCP1, JUNB, RPS6KA1, UBTF, RBL2, PGR, TRPC3, PDX1, JDP2, SOX9, MAPKAPK2, CD84, HDAC4, MDM2, STK16, CDKN1B, RFC1, HNF4A, PHLDA1, SREBF1,
SDC4, H4C1, TSPYL2, LHX3, HMGN1, FOXM1, ELK4, MAPK8, GTF2A1, STAT4, SLC9A1, POU5F1, NME2, GRIA2, ZAP70, SMAD2, SPI1, CIC, NR4A1, IFNAR2, RELA, NR5A2, MAP2K1, PXN, SLC12A1,
SSB, PPM1G, NME3, NR1I2, HNRNPD, BCL6, RIGI, NFATC1, PDGFRB, ERN1, NCOA1, THRAP3, EEF2K, PRKD1, MEF2D, BATF, SLC12A2, LEPR, GCM1, TFCP2, PPP1R2, GATA1, STARD10, ABL1, CREB1,
RBL1, VAV3, PRKAA1, CCNH, NR1H4, HAVCR2, BMAL1, IL10RA, MAP2K7, SYK, IRF7, SOCS3, PRKG2, NFATC2, POU1F1, RAF1, DDIT3, TLE1, STIM1, KSR1, TFAM, SH3BP2, CD44, ELF1, GYS1,
MAPK1, CSF3R, GSK3B, PRKCA, PSMC5, NR4A2, CLOCK, PER2, MAX, ZIC2, SATB1, RACK1, MAP3K7, GLI1, AK7, CTCF, EPOR, ETS2, HDAC5, WT1, HIRA, XBP1, LIMK2, RUNX3, SUB1,
ATF1, SFN, RXRA, MAPK9, RPTOR, NOS3, TEX14, AIRE, MDC1, FOXO1, CDC25B, FOXO4, NKX3-1, RRN3, SP7, CDK7, GTF2F1, EIF4E, MAPK14, EIF2S1, AXIN1, NEK9, H3C1, CDK1, STK4,
PIN1, SGK1, EIF2AK3, BAD, ETV5, GLI3, ETV1, JAK1, PLCG1, RPS6, SMARCC2, TRIP6, MYF6, HIF1A, EGFR, POU2F1, BNC1, PPP1R1B, MAFA, SFPQ, ERF, TCF7L2, MET, TCF3, EIF2B5,
SPIN1, GTF2I, JUN, IKZF1, CHEK1, RPS6KA3, HDAC7, ATF2, SHC1, LEF1, TP63, DES, ULK3, NME1, RELB, MITF, BTK, HDAC9, SMAD3, NFATC4, ID3, MAZ, AATF, EEF2, ANKRD6,
GOLGA3, JAK2, NKX2-5, INSR, CTNND1, BLM, NCOA2, SMAD9, EGR1, E2F1, CHUK, CCNL2, AKT1S1, STAT3, CREBBP, NFE2L1, NUTM1, FOXK2, ATM, OXSR1, ID2, EZR, SIT1, MORC2, RBCK1,
GMNN, L1CAM, ULK1, IRS1, NR2C1, ARNT, NCOA6, RB1, EP300, SIK2, EIF4EBP1, MID1, DRG1, SMARCD3, YY1, DUSP3, SMAD5, GSK3A, MAPT, GRIA1, EPAS1, TAL1, IRF3, NR1I3, SPEN,
WNK1, IL6ST, DZIP1, YWHAZ, IRF5, PRKCE, SNAI2, ESR2, STAT1, HMGA1, CUX1, MYF5, GATA2, TP73, HSF1, HNF1A, H2AX, CCND1, KLF10, CEBPB, CDK2, TOPBP1, YAP1, CRTC1, RAD50,
MARCKS, ERBB2, FLCN, BCL3, MAPK3, NFAT5, MEF2C, AQP4, KLF11, POU2AF1, TRPC6, EWSR1, PHF8, NFKBIA, AHR, NKX2-1, GRIN1, ATF4, ZBED3, CD37, PDPK1, CSF1R, FOXL2, BTG1, IRF8,
CDX2, LAT, TFAP2A, NKX3-2, NFIL3, FOXO3, ESR1, PRKRA, TCF4, SF1, KRAS, ALYREF, FOXC1, GATA3, TEAD4, AKT1, NR3C1, RPS6KB1, BCL10, RGS3, ATP1A1, TDP2, NDRG1, DLX5, PILRA,
CLDN1, ACACA, MSN, NTRK2, RCAN1, PTPN6, BCL2L1, WIPF1, ALDOC, MZF1, MAP3K5, HSF4, SRF, TSC2, SLC12A3, CTNNB1, MYC, PTPN1, PRKACA, TBX21, SQSTM1, HLTF, MYB, RARG, PELP1,
BCL2, H3-3A, SUPT5H, SET, JUND, MLXIPL, ATXN1, RBBP8, ELK1, PML, PRKCD, MCM2, VAV1, MEF2A, IRF1, CRTC2, USF1, HSPB1, CDH1, E2F5, ZNF148, ATXN3, SMAD1, PITX2, MAP2K3,
LCP2, NFKB1, CEBPA, RARA, ITPR1, SNAI1, PHB2, SP1, MAP3K8, SRC, RUNX1, ETS1, WWTR1, POLDIP3, PPARG, CDKN1A, SPSB1, YWHAB, PPP3CA, KRT8, CSRP1, FOXG1, ELF4, KLF1, HHEX,
LCK, CACNA1C, STAT5A, BAZ1B, ADRA2A, PHB1, IKBKB, EPHB2, BRIP1, PPP2CA, YBX1, ELF3, CARHSP1, NCOA3, NEUROD1, CTBP1, STK39, MRTFA, ZNF692, FOXO6, CREM, CAMK2A, CIITA, TP53, ZFP36,
CSNK1E, SREBF2, GATA4, EZH2, IRX2, TCEAL1, NFATC3, GLIS2, PPARGC1A, FOXP3, RICTOR, MED1
